# OVOL2 (ovo like zinc finger 2)

Organism: Homo sapiens
Source: ChEA3 tissue library, osteoblast
Content: genes co-expressed with the factor in samples of this tissue

Co-expressed genes (300):
OR6N2, GIMAP4, MTCO1P54, RP11-88I21.1, SPI1, FGD3, RP3-407E4.4, CD163, JAML, KRT18P26, TIFAB, SIGLEC7, C16orf82, TMC8, CD84, MS4A7, SYK, CD300E, WDFY4, PON1, ASGR2, TPSB2, FCGR2B, CCR5, SPATA31C1,
RP1L1, CR1, PTAFR, DDX39AP1, MUC17, SRMP1, AC092568.1, FAM32BP, CEACAM18, HMHB1, KRT18P67, AQP2, OR51C1, ADAD1, RP11-498E11.2, HM190170.1, GRAMD2A, OR56A4, TCP11X2, KRTAP12-2, MSRB1P1, LA16C-60G3.7, IGHE, ACTRT2, GUSBP10,
RP11-388M20.7, CST9L, AHCYP5, ACTRT1, CRYGB, RP11-688D15.2, ADAM20P3, KRT8P19, LCE2C, TAAR8, RP11-204E4.4, PGBP, IQCF4P, SIGLEC20P, MOBP, MUC22, FUT6, MARK2P11, NOS2P1, RP11-451H23.2, USP17L22, GOLGA6L22, ABC7-481722F1.1, AC004006.2, AC005626.3,
AC007568.1, AC011233.2, AC068831.12, AC073143.1, AC093698.4, AC104843.4, AC105443.2, AC113618.2, AC130464.1, AC134915.1, AC144838.3, AF003529.2, AF238378.7, AGGF1P7, AL133247.3, AL591704.9, AP000350.7, AP000648.6, APOBEC1, ARL2BPP7, BIRC8, BMI1P1, BNIP3P31, C1QBPP1, CABP2,
CARTPT, CCT4P1, CEACAM4, CH17-118O6.4, CH17-223I5.1, CLEC6A, CLRN2, CT45A2, CT45A8, CTA-150C2.20, CTB-23I7.2, CTBP2P1, CTC-360J11.6, CTC-447K7.1, CTC-499B15.1, CTD-2017D15.1, CTD-2151A2.3, CTD-2267G17.2, CTD-2343P13.1, CTD-2355J17.2, CTHRC1P1, CUL4AP1, CYCSP44, CYP2AC1P, CYP4F10P,
DEFA4, DEFB121, EIF5P2, ELK2AP, ELL2P2, EXOGP1, FGF3, FXYD6P2, GAPDHP26, GHC-1077H7.2, MAS1LP2, GS1-164F24.1, GS1-388B5.6, GS1-466O4.2, GS1-594A7.5, GU182343.1, GU182353.1, HIGD1AP15, HINT2P1, H2BC1, H2BC2P, HMGB1P15, HMGB1P32, HMGN2P21, HNRNPMP2,
HOMER2P2, HSPA8P17, HSPE1P24, IGHEP1, IGHV1-24, IGHV3-20, IGHV3-36, IGHV3-71, IGHV4-61, IGHV7-27, IGHVII-44-2, IGHVII-60-1, IGHVIII-2-1, IGKV1D-16, IGKV2-18, IGKV2-19, IGKV2-38, IGKV2D-29, IGKV2OR2-2, IGKV2OR2-7, IGKV2OR2-7D, IGKV2OR2-8, IGKV3-31, IGKV3D-11, IGKV3D-25,
IGKV3OR2-5, IGKV5-2, IGKV6D-41, IGLJ5, IGLV3-13, IGLV3-24, IGLV3-30, IGLV3-31, IGLV7-35, JKAMPP1, KB-1247B1.1, KLK12, KRT128P, KRT8P30, KRTAP10-13P, KRTAP21-3, KRTAP24-1, KRTAP5-14P, KRTAP9-2, KSR1P1, LARP7P4, LCE1A, LIPT1P1, LL0XNC01-177E8.2, LL22NC03-23C6.15,
LL22NC03-48A11.14, LSM6P2, LYPLA1P1, MAGEB16, MAGEB5, MAS1L, MED28P8, MTCO1P17, MTCO2P5, MTND2P23, MTND3P9, NEFMP1, NIP7P1, NIPA2P2, NUP58P1, OBP2B, OR10AK1P, OR10D4P, OR10G2, OR10H4, OR10S1, OR12D1, OR13C8, OR1D5, OR1S1,
OR2B4P, OR2G1P, OR2H1, OR2H5P, OR3A4P, OR4A46P, OR4C9P, OR4E2, OR4K16P, OR51A9P, OR51F3P, OR52N5, OR5AN1, OR5AR1, OR5G4P, OR5M14P, OR5T2, OR6C3, OR6C6, OR6C68, OR6C71P, OR6K2, OR6P1, OR7E10P, OR7E140P,
OR7G2, OR8C1P, OR8I4P, OR9G2P, OR9G3P, OR9I1, OR9K1P, OR9R1P, PABPC1L2B, PABPC1P12, PCNAP4, PEBP1P3, PGLYRP3, PHOX2B, PIGCP2, POLR2LP1, PRAMEF32P, PRAMEF5, PRM2, PSMB7P1, PYY3, RAB28P2, RAC1P7, RAET1M, RBM43P1,
RD3L, RNASE12, RP1-106C24.1, RP1-127L4.10, RP1-13D10.5, RP1-154J13.3, RP1-203C2.4, RP1-20I3.3, RP1-232L24.5, RP1-253B10.2, RP1-298M8.1, RP1-85D24.2, RP11-1137G4.4, RP11-118M12.2, RP11-1267H10.3, RP11-1315F8.2, RP11-133L14.2, RP11-143N13.3, RP11-146P2.1, RP11-167P23.4, RP11-169E6.3, RP11-170L9.1, RP11-183E24.1, RP11-184C23.1, RP11-186O14.7
